# anterior cerebral vein

Organism: Danio rerio
Source: ZFIN single-gene phenotypes, by affected structure or process
Aspect: zebrafish anatomy

Vein that branches from the primordial hindbrain channel (PHBC) at 1.3 dpf. The primitive prosencephalic artery drains into the anterior cerebral vein (ACeV) as do the prosencephalic artery and the nasal vein.

Genes whose perturbation gives this phenotype (3):
- wnt5b (wingless-type MMTV integration site family, member 5b): (morphology) y1Tg + MO4-wnt5b ZDB-PUB-080922-12; (decreased size) y1Tg + MO4-wnt5b ZDB-PUB-080922-12
- kmt2d (lysine methyltransferase 2D): (misrouted) kmt2d<zy59/zy59>; la116Tg ZDB-PUB-190904-3
- stk25b (serine/threonine kinase 25b): (dilated) s843Tg + MO3-stk25b ZDB-PUB-120105-82

Identifier: ZFA:0001067
Synonyms: ACeV; rostral cerebral vein
Parent terms: is a vein; part of cranial blood vessel
